# chr17 5485245 5512997

Organism: Gallus gallus
Source: miEAA, miRBase Cluster precursor

microRNAs (3):
gga-mir-12230 gga-mir-219a gga-mir-219b
